Organism: Xenopus tropicalis
Source: Alliance of Genome Resources disease annotations
Evidence codes: IEA electronic annotation

Associated genes (1):
- cel.2 (carboxyl ester lipase, gene 2): implicated via orthology, IEA based on CEL (Hsa)

Further genes annotated to more specific terms (8):
efl1, eif6, mfn2, pes1, rpl3, sbds, srp54, tbl1xr1

Disease: lipomatosis
A disorder characterized by the accumulation of encapsulated or unencapsulated tumor-like fatty tissue resembling LIPOMA.
Identifier: DOID:3153
Synonyms: lipomatoses
Parent terms: is a lipid metabolism disorder; is a skin disease
Child terms with annotated genes: Shwachman-Diamond syndrome (6); Pierpont syndrome (1); multiple symmetric lipomatosis (1)
